Transcription factor: HLF (HLF transcription factor, PAR bZIP family member)
Species: Homo sapiens
Database: ChEA3 tissue library, adipose
Content: genes co-expressed with the factor in samples of this tissue

Co-expressed genes (300):
PER3, FAM13A, MOB3B, ACSS3, ECHDC2, GNAL, RGS22, GHR, ESR1, GPRASP1, EPB41L2, SNX1, GRK3, ACVR1C, ZNF704, EZH1, MTUS1, NTRK2, FAXDC2, TMEM132C, EIF4E3, MAOB, ALDH2, RCOR3, KMT5B,
C2CD2, CACHD1, EBF1, RNF38, CIART, OGA, RNF180, NR1D2, ZNF662, THRB, ADCYAP1R1, CEP112, DAPK2, FIGN, NIPSNAP3B, SMARCA2, YTHDC1, CREB5, POGZ, MPHOSPH8, SORBS1, SENP7, PARM1, GOLGA8N, PFKFB3,
KLHL3, ITSN1, TSHZ2, ZMAT1, ZNF366, KLF8, SOX5, PREX2, ARNT, SESTD1, CEP68, EFCAB14, TACC1, BHLHE41, MARF1, SRRM1, RBM25, OLFML1, AC013461.1, AQP7, ARID4A, TRIM52, EPB41L4B, NOVA1, MRTFB,
AFDN, MATN2, CXCL14, MAOA, FGD5, PIK3CB, DCAF5, WAC, JHY, MTURN, RRAGD, PKP4, MYOM1, SLC19A3, MYO5C, BCL2, PRKAR2B, YPEL1, ABLIM1, PRKCH, KDM3A, WWP1, NCOA1, ERG, CEP126,
TMEM150C, KCNIP2, AFF1, CEP95, SLC6A16, FAM13C, ARHGEF6, POLI, CRY2, UPF3A, FLT1, MYLIP, NAALAD2, MAP7D3, HPSE2, DDHD2, SHROOM4, LDB2, COL25A1, PRIMA1, CWF19L2, DMTF1, CAB39L, GABRE, APOD,
FOXJ3, GNAI1, STAT5B, FRA10AC1, NKTR, PTPN3, CSDE1, DSG2, ZNF33A, ZNF280D, EIF4EBP2, PNISR, GGNBP2, EMCN, KAT2B, HMGCLL1, ZNF204P, MPDZ, SPARCL1, ADH1B, PPP1R3E, FRY, FAM184A, PGM5, JAM2,
DYNC2I1, GYG2, TAL1, ENPEP, RBBP6, RNPC3, CIDEA, FMO2, CCNI, SLC25A27, CPED1, DDX17, U2SURP, ARHGEF7, SIK2, MAN2A2, CRBN, EPHX2, LMO2, C1orf115, KLHDC1, KIF16B, LVRN, DENND11, THSD7B,
APBB2, TENM1, KDR, DSC2, FRMD3, ZNF326, DOCK9, TXNIP, PHF10, TEF, MAGI1, SV2B, GOLGA6L5P, ITSN2, IL16, PRPF3, SCMH1, MEOX2, GSDMB, LRRC8C, LNX1, ZHX2, SHE, ADGRF5, SP1,
NSD3, ECM2, PLEKHH2, NMNAT2, KIAA1671, RAI2, CD93, PARP6, MT-ND1, MT-CYB, CPM, ZNF592, PCM1, SH3D19, CFLAR, AR, GKAP1, CAT, KANSL3, SELENOP, SRSF5, CBX7, SLC60A1, MYCT1, SH3BGRL2,
AIF1L, USP13, QTMAN, KDM3B, MAPT, EDA, GARNL3, CD34, C1orf21, PPP1R12B, PECAM1, REV1, TMOD1, CELF2, NDRG2, ADRB2, NUP214, BICRAL, ATOSA, FGL2, PCMTD1, NMNAT3, SCN11A, ARPIN, MCOLN3,
GNG7, MLLT10, PKD1L2, EEF2K, LHFPL6, SEMA6A, DGKE, CYRIA, CRYZL1, ZBTB7C, SEC14L1, WNK1, LRCH1, ADAM22, DDX42, CASP10, RBPMS, STX7, A2M, FBXO11, KLF3, TMCC3, AP000445.1, EPAS1, LSM14A,
N4BP2L1, TEK, PTPRB, NRIP1, GATAD1, ASPA, FBXO27, TRMT10B, MT-CO1, CCDC152, MFSD6, F8, WASF2, CCDC191, GPC3, GIMAP1, CDS2, CSNK2A2, FBXO25, USP4, USP48, ANKRD29, RHOJ, ZNF25, UACA
